microRNA: mmu-miR-3058-5p
Species: Mus musculus
Database: DIANA-TarBase v9

Targets supported by HITS-CLIP (2):
- Itm2b (integral membrane protein 2B)
- Nr4a3 (nuclear receptor subfamily 4, group A, member 3)
